microRNA set: integrin alpha5-beta1 complex (GO:0034674)
Species: Homo sapiens
Database: miEAA, GO Annotations indirect mature

microRNAs (79):
- hsa-miR-3609
- hsa-miR-152-3p
- hsa-miR-218-5p
- hsa-miR-383-3p
- hsa-miR-4482-5p
- hsa-miR-526b-3p
- hsa-miR-4667-3p
- hsa-miR-1229-3p
- hsa-miR-106b-5p
- hsa-miR-1295b-5p
- hsa-miR-192-5p
- hsa-miR-92a-3p
- hsa-miR-9-3p
- hsa-miR-98-5p
- hsa-miR-17-3p
- hsa-miR-143-3p
- hsa-miR-3910
- hsa-miR-25-3p
- hsa-miR-183-3p
- hsa-miR-20b-5p
- hsa-miR-6887-3p
- hsa-miR-5585-5p
- hsa-miR-186-5p
- hsa-miR-17-5p
- hsa-miR-106a-5p
- hsa-miR-375-3p
- hsa-miR-215-5p
- hsa-miR-548ah-5p
- hsa-miR-30a-3p
- hsa-miR-769-5p
- hsa-miR-455-3p
- hsa-miR-548n
- hsa-miR-130b-3p
- hsa-miR-26a-5p
- hsa-miR-124-3p
- hsa-miR-5588-5p
- hsa-miR-29c-3p
- hsa-miR-148a-3p
- hsa-miR-3130-5p
- hsa-miR-20a-5p
- hsa-miR-548at-5p
- hsa-miR-6846-3p
- hsa-miR-548t-5p
- hsa-miR-8073
- hsa-miR-4796-3p
- hsa-miR-4799-3p
- hsa-miR-4292
- hsa-miR-3529-3p
- hsa-miR-548az-5p
- hsa-miR-2114-5p
- hsa-miR-134-5p
- hsa-miR-29b-3p
- hsa-miR-31-5p
- hsa-miR-93-5p
- hsa-miR-1912-3p
- hsa-miR-183-5p
- hsa-miR-4493
- hsa-miR-4452
- hsa-miR-330-5p
- hsa-miR-6791-5p
- hsa-miR-30e-3p
- hsa-miR-1910-5p
- hsa-miR-205-5p
- hsa-miR-4308
- hsa-miR-519d-3p
- hsa-miR-223-3p
- hsa-miR-29a-3p
- hsa-miR-3065-3p
- hsa-miR-4521
- hsa-miR-221-5p
- hsa-miR-148b-3p
- hsa-miR-4697-3p
- hsa-miR-30d-3p
- hsa-miR-4720-5p
- hsa-miR-3622b-5p
- hsa-miR-222-5p
- hsa-miR-6126
- hsa-miR-605-3p
- hsa-miR-484
